# MLX (MAX dimerization protein MLX)

Organism: Homo sapiens
Source: ChEA3 tissue library, skin
Content: genes co-expressed with the factor in samples of this tissue

Co-expressed genes (300):
SNU13, GNG5, TOMM5, PSMB3, PSMC5, NOP10, SH3BGRL3, C19orf53, POLR2G, TPI1, NOP16, NDUFA7, NBDY, DYNLRB1, COX6A1, CIAO2B, ATP6V1F, EIF3I, ATP5MC1, LAMTOR1, UBE2V1, RANGRF, AC027612.6, PNKD, MEA1,
PSMB2, PSMB5, SDHAF2, WDR83OS, NDUFB10, TMEM179B, LAMTOR5, HIGD2A, NUTF2, NDUFA8, TMEM258, PRR13, GRPEL1, MIEN1, BANF1, OTUB1, SF3B5, POLR2I, EIF6, ATP5MC2, TRAPPC1, NTMT1, UQCC2, NDUFB9, MRPL17,
TMEM208, LSM10, TXN2, LAMTOR2, OST4, RAE1, NDUFC1, NDUFAF3, MRPL22, SSR4, COA4, RPP21, SCAMP3, UBE2L3, RTL8A, SERF2, MRPL27, POLR2F, ATP5PF, SLC25A5, BOLA3, ROMO1, PSMB7, TRAPPC2L, MRPL36,
SLC25A19, ERAL1, ELOF1, DPM2, CUTA, ATOX1, CYB561D2, NSMCE1, MRPL18, PSME2, PSMB6, GEMIN7, PSENEN, PSMB1, NDUFA3, NEDD8, SNRPF, COX14, PSMC4, SSR2, DGUOK, MRPL2, ATP5PO, CHMP4A, PRDX2,
CHCHD1, NDUFB4, ORMDL2, GAPDH, ISG20L2, ATP5MF, PPP1R11, PSME1, CISD3, ELOB, UQCR10, ANKRD13C-DT, POLR3K, SMIM26, NDUFB8, TIMM17B, RNASEK, USE1, AGTRAP, COMMD1, EXOSC1, KRTCAP2, MRPS11, DPCD, SNRPD2,
ELP5, MRPL24, ECHS1, BUD31, EMG1, COPS6, COX4I1, RABGGTA, MRPS21, EIF4E2, CCDC167, TIMM10, SNRPC, STYXL1, DAD1, EIF3K, MRPL14, BOLA2B, NUDT5, MRPL43, C11orf98, NDUFA2, HMGCL, POLR1H, ERI3,
AC024592.12, HAX1, GPN1, MRPS18B, SAP30BP, EXOSC5, POLR1C, NDUFS8, BCAP31, ZNF691, COMMD9, SCNM1, POLR2H, MED8, RP3-461F17.3, S100A11, MRPL53, LSM1, ZP3, CTNNBL1, MAD2L1BP, NME1, MRPS24, UBL5, FXYD5,
MRPS18A, BRK1, TPI1P1, SUGCT, GTF3C6, APOBEC3C, PARK7, CHCHD5, ARPC1A, HINT1, RPS19, POLR2J, GOSR2, VPS25, TRAPPC4, HMOX2, NME6, COA3, MCRS1, NDUFA11, MTCH2, PCGF1, BACC1, MPV17, PPCDC,
IFI35, SDHB, SEC61B, CCDC51, MDH2, TIMM22, COPZ1, NDUFA13, LSM2, UBE2L6, MYL12B, POLR3C, TIMM8A, NSFL1C, SIRPB2, ATP6V0D1, ATIC, CDC26, GOT1, CSNK2B, APEX2, RP11-500M8.7, METTL1, UBB, SUCLG1,
DRG1, TIMM23, ELP6, MT-CO2, WDR54, PPP1R7, UFD1, NDUFAF2, PDZD11, NDUFB2, IFT46, UBL7, SS18L2, STOML2, ECE2, CREB3, PDCL3, AUP1, SMIM12, PNPO, RPS4Y1, EOLA2, EMC3, TMA7, TMEM242,
MRPL33, MRPL51, RABEPK, POLR2L, SPCS2, MRPS15, TMX2, CIAPIN1, CKLF, AAAS, NR2C2AP, AK1, SDF2, COX17, CLIC1, IFITM3, PPIB, AARSD1, BLOC1S1, EIF2B3, ANAPC15, SARNP, NDUFA12, ITPA, MED27,
PSMD8, POMP, UQCR11, ZNF576, MRPL40, NAA38, AC004057.1, UTP4, DYNLT1, MED11, GET3, EEF1AKMT1, DYRK4, NHP2, ZFAND2A, AP2S1, MRM2, TUBG1, RPS16, GPATCH4, RPLP0P6, BUD23, SAP18, TTC1, ECI2
